Organism: Homo sapiens
Source: Harmonizome dataset Klijn et al., Nat. Biotechnol., 2015 Cell Line Gene Mutation Profiles
Set type: cell line
Association: gene-cell line associations by mutation of gene in cell line
Measurement: single nucleotide polymorphism by microarray

Genes (218):
TROAP, OSBPL3, CANX, NES, TAF1D, ATP6V1A, PPAN, TOP3B, MBD6, ARHGEF38, NCAM2, UQCC6, MFSD1, DPYD, FGFR4, CAMTA2, SSRP1, TMED8, USP19, TEAD3, ZNF346, PHKB, AARS2, PPP6R1, USP38,
SMTN, PROM2, ANAPC5, CCDC124, SRRM2, MMS22L, YLPM1, GTPBP3, ZNF10, JPT2, SART3, XPR1, TRAK2, THG1L, PIK3CA, POLQ, SYMPK, THADA, IPPK, CREB1, TLN1, PDLIM5, POLR2E, COQ8A, ORC1,
TONSL, CDH1, CAB39, FANCE, KIAA1217, ZNF22, HEMK2, MED21, SLC17A5, SACK1D, MON1B, CORO7, TASOR2, CDC42BPG, RBM15, UHMK1, MAST2, SYNGAP1, ATXN7, MRPS16, PCNX1, WWC1, VPS50, MSL2, ZSCAN32,
CRIP1, ACAT1, CCSER1, CDH2, SPATA2, SRCAP, EVPL, METTL13, UBE3B, OSBPL11, TMEM8B, ALG11, ALKBH1, ZNF213, AR, UFSP2, IFT88, CPNE1, ZNF318, TTC39C, TMEM267, AKAP8L, ATP8B1, CES2, SIRT2,
LRBA, GTF2B, LNPEP, PUS3, NUP98, TP53BP1, CSTF2T, TATDN3, EXOC2, RPS6KA1, ZNF121, NAPA, KAT6B, UBXN2B, MGST3, CAD, STAM2, RNASEL, ASMTL, SPG21, ESYT1, SNX2, IGF2R, RUNX1, FAM120C,
KIAA0586, XPNPEP1, ZNF846, LPGAT1, BET1L, APPL1, ZNF711, KIF20B, CUL9, CINP, NAP1L4, PHF3, STAU2, CMTR1, MYO19, CDC40, BOD1L1, ELOVL1, UBE3A, COPB2, ASAP1, RB1CC1, DCAKD, VPS13C, CEP43,
URGCP, TMEM187, KDM3B, KLHDC2, SLC38A6, CHD8, AP3B1, PDIA3, PPP1R3D, SUZ12, USP33, FBXL19, BRAP, TEX2, TNS2, METTL22, NUPR1, MKNK1, TTLL5, SYNJ1, ACAT2, TECPR1, ATP2C1, LBR, PKP3,
RSF1, UBR3, CHST1, THBS3, TTC33, PPP1R7, ITPR3, ZC3HAV1, CDC42BPB, MAD1L1, ESRP2, DNAJC11, ARAP1, TCFL5, GBA2, PPAN-P2RY11, DIS3L, CCDC77, FAM193A, SLC24A5, L3MBTL2, NAT10, MACF1, HSD3B7, SIK3,
CORO7-PAM16, CALM3, YY1AP1, SEC24C, PNPT1, SNAPC4, ARFGEF3, SPG11, UNK, STK4, BRD4, PTDSS2, FKBP8, HYAL3, INF2, TSSK2, ZNF274, TARBP1

Set: MDA-MB-453
